# VFEDEOUBYBLDKN-AAFJCEBUSA-N

Organism: Homo sapiens
Source: Probes & Drugs

Targets (9):
- CCNB1 (cyclin B1): biochemical pActivity 4.92
- CCND1 (cyclin D1): biochemical pActivity 4.6
- CCNE1 (cyclin E1): biochemical pActivity 6.66
- CCNH (cyclin H): biochemical pActivity 5.96
- CDK1 (cyclin dependent kinase 1): biochemical pActivity 4.92
- CDK2 (cyclin dependent kinase 2): biochemical pActivity 6.66
- CDK4 (cyclin dependent kinase 4): biochemical pActivity 4.6
- CDK7 (cyclin dependent kinase 7): biochemical pActivity 5.96
- MAPK1 (mitogen-activated protein kinase 1): biochemical pActivity 4.43; cellular pActivity 4.43
